nedd4
Homo sapiens, Harmonizome dataset GeneRIF Biological Term Annotations

neural precursor cell expressed, developmentally down-regulated 4, E3 ubiquitin protein ligase.  (NCBI Entrez Gene Database, 4734)

Set type: biological term
Association: gene-biological term associations from literature-supported statements describing functions of genes
Measurement: association by literature curation

Genes (32):
ADRB2, AMOT, AP1G1, AP1G2, ARRDC3, BECN1, BMP2, CASP9, GRB10, GRK2, HDAC5, IGF1R, IL2RG, ISG15, ITCH, KCNA5, LITAF, MTMR4, MYCN, NDFIP1, NDFIP2, NEDD4, NEDD4L, PMEPA1, PRKAA1,
PTEN, SIRT2, SNCA, SPRY2, TGFB1, TSG101, UBC
